# Autophagy

Organism: Drosophila melanogaster
Source: FlyEnrichr library KEGG 2019
Set type: genes taking part in a curated pathway

Genes (65):
Bace, CG17283, EndoB, Snap29, Atg4b, Lamp1, Tak1, Lkb1, RagC-D, Ilp5, raptor, CG10104, CG3632, TP53INP, Traf6, Ras64B, Pi3K59F, Tsc1, Tap42, AMPKalpha, Atg1, bsk, Rheb, CtsB, Atg3,
CG31661, Ire1, Ilp2, Vps15, Takl1, sima, CG33128, eIF2alpha, Ilp1, Atg2, Gcn2, Takl2, mTor, Akt, CtsL3, Ilp4, Pi3K21B, CG31928, RagA-B, mts, Atg18b, chico, rl, Ilp3, S6k,
Atg4a, InR, PEK, CG31926, Atg18a, Tango5, CG17134, BNIP3, CG17698, Pkcdelta, Uvrag, Syx17, Pten, Itpr, Dsor1
